# Albuminuria

Organism: Homo sapiens
Source: Rat Genome Database disease ontology annotations
Evidence codes: EXP inferred from experiment; IAGP association of genotype and phenotype; IEA electronic annotation; IEP expression pattern; IMP mutant phenotype; ISO sequence orthology

The presence of albumin in the urine, an indicator of KIDNEY DISEASES.

Genes annotated directly (76):
- ACE (angiotensin I converting enzyme): EXP from CTD PMID:23733546; IEP PMID:1336356 | treatment, ISO PMID:16902320
- ADM (adrenomedullin): IEP PMID:19424162
- AGER (advanced glycosylation end-product specific receptor): IEP PMID:21607631; ISO PMID:20627935 | treatment, ISO PMID:21796806
- AGT (angiotensinogen): EXP from CTD PMID:12414515; IEA from GAD PMID:15118671
- AKR1B1 (aldo-keto reductase family 1 member B): IMP PMID:12166624
- ALB (albumin): IEP PMID:19414946; ISO PMID:15102963
- ALOX12 (arachidonate 12-lipoxygenase, 12S type): IAGP PMID:18640486
- B2M (beta-2-microglobulin): IEP PMID:18469311
- CASP1 (caspase 1): EXP from CTD PMID:22647887
- CASR (calcium sensing receptor): ISO PMID:19188910
- CCL4 (C-C motif chemokine ligand 4): IEP PMID:21113841
- CD38 (CD38 molecule): EXP from CTD PMID:21992601
- CIITA (class II major histocompatibility complex transactivator): IAGP PMID:17183695
- COL4A5 (collagen type IV alpha 5 chain): IAGP from ClinVar PMID:11223851
- CP (ceruloplasmin): EXP from CTD PMID:21752484
- CRP (C-reactive protein): IEP PMID:20016210 | severity, IEP PMID:20710104
- CSF1 (colony stimulating factor 1): treatment, ISO PMID:8573750
- CST3 (cystatin C): IEP PMID:19596469
- CTSB (cathepsin B): ISO PMID:19023196
- CTSL (cathepsin L): ISO PMID:19023196
- CUBN (cubilin): IAGP from ClinVar
- CYP11B1 (cytochrome P450 family 11 subfamily B member 1): ISO PMID:15939810
- CYP11B2 (cytochrome P450 family 11 subfamily B member 2): ISO PMID:15939810
- DRD1 (dopamine receptor D1): IAGP PMID:17353515
- EDN1 (endothelin 1): ISO PMID:20666571
- EPO (erythropoietin): IEP PMID:16921186
- F7 (coagulation factor VII): IEP PMID:8458188 | severity, IEP PMID:9187410
- FBN1 (fibrillin 1): ISO PMID:16380460
- GGT1 (gamma-glutamyltransferase 1): IEP PMID:15890893
- GNAQ (G protein subunit alpha q): EXP from CTD PMID:16267159
- GPC5 (glypican 5): EXP from CTD PMID:21441931
- HAVCR1 (hepatitis A virus cellular receptor 1): IEP PMID:21630304
- IGF1 (insulin like growth factor 1): susceptibility, IAGP PMID:16645019
- IL1B (interleukin 1 beta): ISO PMID:23103566
- IL6 (interleukin 6): EXP from CTD PMID:17167242
- INS (insulin): EXP from CTD PMID:9861226; ISO from CTD PMID:29420703
- LEPR (leptin receptor): EXP from CTD PMID:17065336
- LIPC (lipase C, hepatic type): IEP PMID:8666151
- LRP2 (LDL receptor related protein 2): ISO PMID:12121845
- MIR130A (microRNA 130a): EXP from CTD PMID:24223694
- MIR145 (microRNA 145): EXP from CTD PMID:24223694
- MIR155 (microRNA 155): EXP from CTD PMID:24223694
- MIR424 (microRNA 424): EXP from CTD PMID:24223694
- MMP9 (matrix metallopeptidase 9): onset, IEP PMID:9774113
- MTHFR (methylenetetrahydrofolate reductase): susceptibility, IAGP PMID:22554825
- MYH9 (myosin heavy chain 9): IAGP PMID:19153477
- NCK1 (NCK adaptor protein 1): EXP from CTD PMID:19443634
- NCK2 (NCK adaptor protein 2): EXP from CTD PMID:19443634
- NEK8 (NIMA related kinase 8): IAGP from ClinVar PMID:25741868
- NPHS1 (NPHS1 adhesion molecule, nephrin): EXP from CTD PMID:15684566
- NPHS2 (NPHS2 stomatin family member, podocin): EXP from CTD PMID:15684566
- NR4A1 (nuclear receptor subfamily 4 group A member 1): ISO PMID:24722447
- PDPN (podoplanin): ISO PMID:18199599
- PON1 (paraoxonase 1): IAGP PMID:16949520
- PPARGC1A (PPARG coactivator 1 alpha): IAGP PMID:22684233
- PTGS2 (prostaglandin-endoperoxide synthase 2): EXP from CTD PMID:17890881
- PTH (parathyroid hormone): IEP PMID:23066118
- PYCARD (PYD and CARD domain containing): EXP from CTD PMID:22647887
- RAB38 (RAB38, member RAS oncogene family): ISO PMID:15758045; ISO PMID:23291471
- RAG1 (recombination activating 1): ISO PMID:23364523 | ameliorates, ISO PMID:23364523
- REN (renin): EXP from CTD PMID:12414515
- RETN (resistin): IEP PMID:20203628
- SERPINE1 (serpin family E member 1): IEP PMID:9201602
- SERPINF1 (serpin family F member 1): treatment, IMP PMID:16731830
- SH2B3 (SH2B adaptor protein 3): ISO PMID:25776069
- SHC1 (SHC adaptor protein 1): ameliorates, ISO PMID:27270176
- SOD2 (superoxide dismutase 2): EXP from CTD PMID:17942768
- SPP1 (secreted phosphoprotein 1): ISO PMID:18443355
- TMEM63C (transmembrane protein 63C): ISO PMID:30900988
- TNF (tumor necrosis factor): EXP from CTD PMID:17167242
- TRPC3 (transient receptor potential cation channel subfamily C member 3): ISO PMID:19887786
- TRPC5 (transient receptor potential cation channel subfamily C member 5): ISO PMID:24231357
- TRPC6 (transient receptor potential cation channel subfamily C member 6): EXP from CTD PMID:39226116; ISO PMID:19887786; ISO PMID:21839714
- TSLP (thymic stromal lymphopoietin): EXP from CTD PMID:17686814
- UMOD (uromodulin): IAGP from ClinVar PMID:25741868
- VCAM1 (vascular cell adhesion molecule 1): IEP PMID:18299691

Shown not to apply (1):
- F7 : no association, IEP PMID:8250495

Identifier: DOID:9001542
Synonyms: Albuminurias
Parent terms: is a proteinuria
